GO term: spermine catabolic process
Species: Macaca mulatta
Database: Gene Ontology annotations
Description: The chemical reactions and pathways resulting in the breakdown of spermine, a polybasic amine found in human sperm, in ribosomes and in some viruses and involved in nucleic acid packaging.
Identifier: GO:0046208
Synonyms: spermine breakdown; spermine catabolism; spermine degradation
Parent terms: is a polyamine catabolic process; is a spermine metabolic process
Aspect: biological process
Evidence codes: IBA biological aspect of ancestor; IEA electronic annotation

Genes annotated directly (2):
- MTG1 (mitochondrial ribosome associated GTPase 1): involved in, IEA
- SMOX (spermine oxidase): involved in, IEA; IBA
